Organism: Gallus gallus
Source: Gene Ontology annotations
Aspect: molecular function
Evidence codes: IBA biological aspect of ancestor; IEA electronic annotation

Genes annotated directly (3):
- DRD2: enables, IBA; IEA
- DRD3: enables, IEA
- DRD4: enables, IEA

GO term: dopamine neurotransmitter receptor activity, coupled via Gi/Go
Combining with the neurotransmitter dopamine and activating adenylate cyclase via coupling to Gi/Go to initiate a change in cell activity.
Identifier: GO:0001591
Parent terms: is a dopamine neurotransmitter receptor activity
